Organism: Homo sapiens
Source: Enrichr library Rummagene signatures
Set type: gene sets mined from supplementary tables of open-access papers
Resource: https://rummagene.com/

Labelled up (1127):
STEAP3 CYSLTR2 YPEL1 TSPAN15 SARM1 CABLES1 TRAM2 HOXD13 EML1 SLC9A1 DPYD CHN2 MYRIP MAB21L3 NIPAL1 CYP2U1 PATJ DNAJB4 MFSD8 MIDEAS PANX1 LGR4 PLEKHG1 DMRT2 TEF
LCORL THBS2 PLEKHA7 EHF MYO1E ATP13A4 ZNF366 RAB11FIP3 RUSC2 SLC24A3 SLC49A4 SERINC5 SACS TCAIM FAP TPP1 KIAA0753 TEX2 EPHA7 USP8 FZD6 LPAR1 EGLN3 FLT1 STK17B
NET1 SOCS2 SLC26A2 TOR1B LRRFIP1 ABCD3 CWH43 SASH1 FLRT3 FGL2 LXN SPRY1 INF2 LRRC32 COLEC12 RBSN HS1BP3 PLIN2 PIGV AOX1 CCNT2 KIF27 DGKQ ROBO1 ARHGEF37
NPR2 OSBPL1A HEPH ADSS1 CD164 WTIP FRMD4A PLEKHG4 MFSD6 EMP2 FBXL5 OCLN DNAAF4 ZDHHC20 DACT1 DLG5 TMEM150C HEG1 EGFLAM CAPN13 PCDH1 RGS5 USP53 FRYL MAGI1
UACA OGN SEMA6B GAS6 TC2N KIAA0513 LMO4 KLHL25 SYNJ1 PSEN2 SPATA18 PARD3B RHPN1 GOLIM4 CARMIL1 DDX3X NBR1 PPP2R2B KIAA1958 SESTD1 ZNF750 ARHGEF7 RNF169 LPCAT2 SLC39A10
P3H2 ANKRD50 MAP4K4 MAOB TLE1 LIPA A4GALT ULK2 TTC39A SULF2 PRICKLE1 EYA2 IL22RA1 TNFRSF11A ARHGAP31 DOCK5 SLC49A3 NFIB NPTX2 CCPG1 TBC1D2B NKTR TXNRD1 DUSP16 TIAM1
EPHB1 JADE1 PEAK1 CHRNA5 CACHD1 SCAI GATA2 KDR FZD7 ANO2 SPART SPG7 DSE TET1 MMP10 ZBTB37 SACK1B CHST12 TBC1D32 KIAA1671 RIPOR3 KIAA0319L RBMS3 ATP10D HMGXB3
PDE4D SESN2 NPC2 VSIG4 NEURL1B GNA12 TRIM47 TUBGCP5 ACTN1 PDZK1IP1 TRPV3 CELSR1 PLEKHB2 ITM2B ABCC8 NECTIN1 MTCL2 LRP6 CSF3R GPR183 BDH2 NMI RASSF9 REV3L GRIK1
SEMA6D ABCA5 PRDM5 MAML2 CDC42BPB GDA PDE1A RESF1 DMXL1 CYBRD1 AMER2 CTNND1 MGAT5B TUBE1 DAGLA GALNT2 ICA1 REEP1 KLF5 KCNJ2 ARHGEF10L DCAF10 TRNAU1AP TNFRSF1B NPAS3
OGA GIPC2 ELMOD2 DGAT2 INAVA ITGA6 CRACR2B ATP2C2 CD47 ASAP2 AFAP1L1 ZEB2 ZBTB5 TANC1 JAG2 LAD1 TIFA CIRBP OLFML2A SMO CTTNBP2 TMCO4 SLC38A7 ACSS2 MAP7D2
MILR1 PROSER2 PLA2G6 KCNJ16 HRH1 CASP3 VCL PLK2 VCAM1 TNFRSF1A SCN3B AKT3 TMEM204 HNF4G PCMTD2 ORMDL1 EDNRB S1PR3 ATP11A IFNAR2 LRRC58 CHRDL1 UEVLD FER1L6 LAMC2
EPHB6 GOLGA1 ZCCHC24 ADGRF5 LAPTM4B ABCA2 TRIM2 DSG2 GDPD5 TMEM229B ADAMTS13 CPXM2 BEND5 MFHAS1 WNT5A COL15A1 SLC46A2 STARD13 FAM47E ZDHHC1 ARHGEF4 PLAG1 MFGE8 AGAP3 MAN1A2
PTPN13 ST8SIA5 PLXNB2 DAAM1 BLTP3A CRYBG3 EFCC1 RIPK4 RXRA TRIM36 ANKRD22 SLC6A6 CYP4V2 FAM234B ALCAM FNDC3B SLC28A3 EPB41L2 MICAL2 KLHDC7A ANKDD1B ABTB3 SFT2D2 SLC44A1 CTNNAL1
GSAP SLC39A8 CDH1 PKD2 EBF3 F3 SLC2A9 CCN1 TECPR2 TMEM255A IL18 SMAD5 SORBS2 PIP5K1B AMY1A SALL1 CILP PKP2 P2RY2 NADK2 PTPN21 TRPM8 MPZL1 CPT1A BTG1
TMEM171 BCO1 DCAF6 ZBTB46 CUL2 UBN1 SLC60A1 AKAP13 CERKL EPS8 USP45 MUC13 MDM4 ZDHHC8 ARHGAP40 HIVEP1 VSIR KHDC4 UNC13C PPARGC1A LAMA2 BACE2 CNR1 CDC42EP3 CCDC3
HDAC4 UTRN PLAT ATP12A BMP2K RAB32 ZSWIM5 PLCD3 USP31 CCNJ ZC3H12A CREB3L2 ANGPTL4 PROX1 CHRFAM7A SLC37A4 CTTN TPST1 ATP7A ARSJ JAM2 ELF5 ANKRD31 CDH11 SOX6
FOXP4 ATP2B2 NRIP3 NOD1 ZFC3H1 ANGPTL1 GULP1 PTGFRN IL13RA1 ITCH CMTM4 RAB11FIP1 GRHL1 CD99L2 MAPK8 FOSL2 NBEA TMC5 ZNF827 CAPN5 USPL1 CASKIN2 FRK S1PR1 FGD4
SNRK ARL4C PXYLP1 AMY2A PLPP3 GOLM1 FOXF1 CFAP70 C2CD2 STK10 SLC67A2 HECW2 PPP1R9A TOR1AIP2 TNKS2 MYO6 PALLD CORO2A DENND2A KRT15 SLC23A2 FBXL2 HOXB6 TPCN1 CLCN6
ATXN1 FREM1 ANTXR1 SH3D19 ATRN DNM3 DPP4 FRMD6 GNGT2 SLC16A2 RETREG1 TGM4 PHEX CUX1 TNRC18 PFKFB4 MAOA MID2 KMO IGFBP4 DSP LIMA1 STON1 LHX6 SOX2
SYTL5 RASL11B BCL2L14 BMP2 HECTD2 FAT1 ZDHHC15 LGALS1 HHIPL1 MAP7D3 SYNRG HEBP1 SLC38A6 ISM2 SERPINF2 KCNIP4 LRCH1 CFI AMY1C GPR137C RHOV GNE ERN1 AHNAK2 PKD1
RBM47 TSHZ3 TTLL9 DLG1 SNX24 BRD2 EML6 CPNE2 CRK DSEL HIPK2 ZNF395 NAV1 GOLPH3L CSRNP3 CHD5 OLFM4 TFPI CAND2 CPED1 BDKRB2 USP54 AFDN KLHL7 VANGL1
DIDO1 NIPAL4 SEMA3A LMLN IQCE L2HGDH STKLD1 CREBL2 ZFYVE16 GAB3 CILK1 TBC1D8 PIK3C2A LDLRAP1 ADGRG1 ATXN1L PCSK6 NPL PLXNA1 SKI TMEM45B PKP1 GALNT9 SPON1 NAALAD2
ETNK1 APCDD1 IKBKE CPD AGO1 PTGFR ULK1 ZNF711 RET GAS7 SCN9A CAV1 AMMECR1 INPP5A MTMR10 SSPN SYNJ2 SGMS2 SECISBP2L ATP2B4 MEOX2 MMRN1 PLEK TAAR1 NLRC5
CMTR2 PLVAP MEIS1 BAIAP2L1 CTSD SEMA5A SAMHD1 AGR3 SLC68A1 ALDH9A1 RNF43 JADE2 ISM1 RAB11FIP2 SLC35F5 MPZL2 MAP7 IQGAP2 PALM2AKAP2 PARP12 RNF150 PIWIL1 CPEB3 EPCAM TTYH3
OPHN1 CERT1 KLHL11 IFNAR1 PCSK2 BMPR2 PHLDB2 MTUS1 EVC2 CRY2 QSER1 CHRNA7 RNFT2 CYP2R1 FLRT2 ZHX1 ZNF521 TMEM184A DAB2 RAD21L1 OSR1 TSPAN13 LRP1 STX19 FRS3
ZFHX4 CLCN5 CLIP4 KCTD15 PERP SAMD8 LANCL3 CACNA2D1 TLR5 POMT2 UGT8 RASSF8 PTPRU FCHO2 B3GNT5 NR2F2 FYCO1 ATP8B1 TMEM52 ABCG2 EEIG1 LRCH2 RERGL ZNF518B DISC1
CLASP2 KLF7 PARD6B ITPRID2 PDGFC LRIG1 TEK STON1-GTF2A1L CCDC88A RNASET2 DCHS1 PLEKHA6 SLC4A4 SH3BGRL2 PTBP3 KCNJ8 PTPRN2 TMEM63C PPM1H GNAL RAB43 PLCB4 NPDC1 C2CD2L TPBG
ANXA7 PSCA STRA6 INHBB MMP28 RREB1 SLC1A1 EPHA1 CLDN18 GJB3 ARHGEF38 ST3GAL4 SLITRK6 MAGI2 ST3GAL1 NFE2L2 LRP4 PITX2 POGLUT3 KRT19 AUTS2 LIMS2 MARK1 TMEM164 FRS2
WFDC1 RPGR SDK1 ASAP3 STEAP4 DNAAF9 PITPNM2 SOBP KCNK5 TBCEL ATP10A RBFOX2 NUDT6 FMNL2 GREB1L TEAD1 PCTP CBX7 SYDE2 SLC4A5 SINHCAF FLT4 DLL1 RNF149 CALCRL
NR2C2 ST14 STARD8 ARHGAP28 AHR FLNB GUCY1B1 LIFR JCAD PIGO ARAP3 DUSP7 YAP1 FGL1 IMPG2 CD93 TECPR1 FGD6 TFPI2 ATP10B DOP1B GNA11 TNIP2 KANK1 SQSTM1
CAPN7 F2RL2 MST1R CYFIP1 POMGNT1 RB1CC1 CDC42BPA TET2 GUCY1A1 BIRC2 CADPS2 SLC9A8 MATCAP2 SLC39A11 ZFYVE1 SLC44A3 EPHB2 SEC23A HHIP PLEKHG5 ARHGEF5 FILIP1 TBX3 FAS TSPAN4
MAP3K1 IL7R TTC39B TTLL7 RNF122 PDGFA CTSB STXBP6 PDLIM3 SDC4 SETD7 ST6GALNAC1 KDM7A LVRN CACNA1C SIDT1 REEP3 MATN2 ITGB5 LMTK2 RASGEF1B PODN PTPRS OSBPL2 DENND11
GAB1 GADL1 PPP2R3A PRRC2B ACE ENTPD1 SELENON GPRC5B PPFIBP1 NR3C2 MYSM1 CYP46A1 ABLIM2 PDE1C FAM47E-STBD1 DOCK4 RAB7B SLC16A7 ARNT2 COL12A1 PPP1R26 ADAMTS6 SCNN1A EHHADH STON2
BICRAL CDC14A ABCG4 PLXND1 OAF ATP8A1 FAT2 PDZD2 SEC14L5 MXRA8 MMP27 GTF2H4 DAAM2 PDE10A ITGB8 ZBTB34 PAPLN EFNB2 SCUBE1 TRAF6 MECOM VEGFA ACER2 LHFPL2 PREX2
PPP1R1B SNX18 CD82 NUMB BICDL1 NACC2 KIAA1755 SLC25A47 MED13L PKN3 ANKFY1 SCIN IL18R1 FZD10 YES1 NHSL1 SACK1F ATP11C LNX2 ABCC5 SMURF2 AKT1 D2HGDH CNKSR3 JMY
WWC1 MACC1 STYK1 SHB PCDHGC3 MAPK8IP3 MUC6 NPAS2 ADGRA1 SLC22A23 TBC1D4 PIAS1 BMPR1A ADRA2A GALNT12 SHH ANO9 KIT RECK RCBTB2 DIO2 PGGHG PCNX4 PLA2G4A DTNA
NRP1 PPP1R16B RAPGEF3 SPINT1 PALS1 KIF13A TOM1L1 ZBTB21 AXIN2 NFATC2 IRAG1 GRHL2 RASD2 SDCBP RD3 SYN3 SEMA7A ZC2HC1A GLI3 EPAS1 PTPN3 DPY19L4 SLC37A1 ANKDD1A EMCN
CNGA2 CASZ1 FGFRL1 LARGE1 IQSEC1 PAWR EXOC3L4 ZDHHC23 TTC21B CHD7 LARP6 CACNA1H PALMD LAPTM4A RHOJ ESRP1 CDKL2 SLC35A3 CHP1 KIAA1217 GJB6 RFTN2 BAZ2B IGFBP2 FOXO4
KIAA1549 CRIM1 B3GNT9 LRRC8A RPRD1A MXD4 TF EPHA3 TFCP2L1 DLC1 MYO5C STK38L TMEM51 TESK2 PODXL EPB41L4B HLF ADGRA2 PPFIBP2 PHACTR2 MIA3 TSHZ2 HOXA7 KANSL1L SHROOM3
AGL SLC9A9 CDS1 MGST1 SH3PXD2A MAML3 MYO1B ETV1 DHRS3 MFSD11 TMEM184B RASEF HOXB5 FGF10 NECTIN3 PDE3A PPARA LIG4 MYOF AHNAK MAP3K5 PTPRB HAS2 ZC3H7B CRHR2
PTGER4 TMEM63B FILIP1L KDF1 SACK1G TENT5A TRAF2 TMPRSS11B RTCA ADAP1 TPM3 TM7SF3 ALS2 PITPNA MCF2L ALDH1A3 OSMR RAB3GAP1 KIF26A NAPG CRAT KRT5 ZMYND11 PHYH TSPAN9
CPEB2 STX17 SLC8B1 CNNM2 SMURF1 EPHB3 L3MBTL1 DEPTOR SVEP1 PDCD6IP PLD1 ARHGAP42 CAB39L PIK3R4 SLC66A3 LMTK1 JPH1 RBM43 DOCK9 AHI1 MERTK B4GALNT3 LMCD1 MGLL TMTC2
LTK CLDN12 ARHGEF10 FHDC1 ZHX3 RNF144B IFNLR1 TPM1 RIPK2 CMPK2 RIMBP2 SLCO1C1 MYO5A KDM1B PDZRN3 TAFA4 PLEKHD1 CAMTA1 OXR1 SIK2 AMY1B ANGEL1 BOC TSPAN18 MCTP2
PECAM1 TMCC3 TNS3 FBLN1 TNIK FUCA2 TIE1 HOXA3 SBF2 LYVE1 CTNNB1 BRWD3 RASGEF1C ANXA4 TMTC1 LRIG3 ARL5B PTP4A3 DLL4 FMN1 WNT7B HELZ2 PLEKHF1 NPC1 RNF213
MPZL3 ABCD2 SH3TC2 AMY2B CDYL2 PRDM2 ITFG2 CHD2 HPSE SNX8 ZMAT3 CLDN10 ENDOD1 FAT4 ACAP3 PTGER3 SLC16A6 NFAT5 ABCB9 WASL HTRA3 AMOTL1 TBC1D9B ALDH6A1 EYA1
SLC4A3 IGF2BP2

Set: PMC4640532-pone.0142570.s002.xlsx-up Unique DEG 1296-Unnamed 2
Study: PMC4640532
